alar plate of p1
Mus musculus, Enrichr library Allen Brain Atlas

Set type: genes expressed above or below the brain average in a brain structure
Resource: http://www.brain-map.org/

Up-regulated or higher (301):
Lyst Reep2 Gdpd4 Adgrf5 Map3k14 F2rl2 Dpf3 Epha8 Chrna3 Enkur Clp1 Slc39a6 Slfnl1 Kdm4c Phip Smarcd2 Cd83 Dnaaf19 Glra3 Spink1 Epha7 Rnaseh2b Zbbx Ptpn11 Ddx4
Ptger3 Ly6d Krt81 Adarb1 C19ORF18 Col15a1 Psd4 Wipi1 Myo1h Ttc16 Cdc23 Kif26b Pds5a Ucn Tmprss3 Poc1b Prkcd C1ORF189 Bcl7a Fxyd3 Lrrc3b Lyg2 Nsun7 C2ORF81 Cnmd
Lhfpl2 Rfx3 C1ORF106 Cavin4 Vps13c Samd5 Hes3 Lrrtm4 Apoc4 Stag3 Lrfn5 Rnase11 Crebzf Plcb2 Col16a1 Kntc1 Cdhr4 Sys1 Ranbp6 Gpr151 Cldnd2 Ttll10 Grin2d Btbd16 Slitrk3
Rasl10a Tbc1d22a Serpini2 Tanc1 Cys1 Cdh19 Ffar3 Pcgf6 Hephl1 Il10 Slc66a2 Plk5 Gpc4 Ybey Slco4c1 Riiad1 Trpc6 Crlf1 Arsj Slc25a18 Tex13b Sipa1l3 Fyco1 Ippk C9ORF9
Esrrb Ttc4 Ccdc85a Tnfrsf25 Odad2 Adra2b Zfpm2 Tmem239 Glis3 ZNF726 ZNF566 Syt9 Smoc2 Gtsf1 Nrip2 Rpl24 Clvs2 Drd3 Pdcd1lg2 Or6n1 Mas1 Fcrl1 Nlrc5 Tdp1 Epha2
Gabra4 Insl6 Nell1 Lrrtm1 Bcl11b Vav3 Cachd1 Cyp7b1 Tnf Invs Zfp580 Msx1 Prox1 Fzd5 Acbd7 Ttn Vwa3a Zpld1 Plekhg1 Nxt2 Mtmr12 Mettl15 Npr2 Iqgap2 Cbln2
Ubqlnl Dgka Srek1 Olfm4 Irx2 Pde6c Dsp Gbp6 Ezh1 Prc1 Tst Insc Rgs16 Rras2 Myom1 Lefty2 Unc45b Slc7a13 Shisal1 Btn2a2 ZNF606 Stxbp6 Tab2 Sp1 Shisa9
Irf6 Ppil6 Ddx41 Zkscan17 Rfx7 Gpbp1 Bbs10 Cck Rln1 Shprh Prkg2 Slc67a1 Rfx6 Stx5a Vps45 Mcm6 Sema3f Or10a2 Pou4f3 Lct Epha1 Marchf11 Snapc2 Dpy19l2 C11ORF88
Carmil1 Fnip2 Ccbe1 Snx29 Fzd1 Bend6 Agxt2 Laptm5 Or52i2 Cdh24 Ikzf4 Th Pcgf5 Ramp3 Pabir2 Amtn Pitx2 Ush2a Slc29a1 Npr1 Ciita Zfp467 Or52b4 Phex Trim11
Slc25a34 Rnf141 Slitrk6 Ang Irag1 Or2b11 Prdm5 Cxcl5 Senp2 Tufm Dsg4 Slc7a11 Pias2 Nudt13 Htatsf1 Spdef Tcf7l2 Tnc Grid2ip Trpm1 Or4q3 Ppie Nfkb2 Csrp1 Fbxo24
Rnase9 St18 Pkib Rassf1 St3gal6 Otop3 Nr3c2 Ankrd44 Klf13 Wdr64 REG1B Tnnt1 Trim55 C1ql2 Ppp1r11 Spo11 Mindy3 Chordc1 Spock3 Cry1 Rwdd3 ZNF226 Slc24a1 Snx15 Ttll6
Emg1 Pax3 Med12l Zdhhc22 Tcp11l2 Trit1 Chrna4 Ehd1 Tdo2 Vwa3b Dcakd Slc4a7 Rsl1d1 C11ORF94 Colec10 Spin4 Krtdap Axin2 Ntng1 Htr4 Oplah Ttpa Actl9 Sec24d Vgll2
Zbtb6

Down-regulated or lower (300):
Abhd2, Acads, Actn4, Adam19, Adamtsl5, Adh7, Prg3, AKR1C3, Aldh1l2, Alpk2, Anapc13, Ankrd35, Anxa7, Ap1ar, Apoc2, Arhgap25, Arhgap26, Armc8, Art3, Art4, Aspdh, Atg12, Atg2a, Rad54l, B3gnt7,
Bag2, Bcat2, Bcorl1, Bcr, Bid, Birc5, Boc, Btk, C10ORF10, C15ORF57, C19ORF60, C1galt1, C1ORF35, C1ORF85, C9ORF131, Capza3, Cblc, Ccdc54, Ccdc8, Ccdc83, Ccl2, Ccn4, Cd72, Cdc34, Cdrt4,
Cdyl2, Cenph, Cetn2, Cfap263, Cfap68, Chmp1a, Chrm4, Chst4, Cldn9, Cntd1, Col9a1, Cpap, Cpne2, Creb1, Creb3l3, Crh, Crhr2, Crtap, Ctdspl, Cxcl16, Cyb5r1, Dbt, Ddah2, Dhcr7, Dhh,
Dhrs11, Dhx34, Dlx1, Dlx2, Crp, Dnajb4, Dnd1, Gpt, Dpep3, Dpf2, Dpp3, Duoxa1, Eda2r, Eef1akmt1, Eloc, Emilin2, Eps8l3, Ess2, Etnk2, Etv6, Exosc6, F2, Fam124a, Fam149b, Fam76b,
Fancg, Fdft1, Fetub, Fgd2, Fgf6, Fosl2, Foxd3, Foxl1, Fscn2, Fuca2, Furin, Gab2, Gadd45b, Gba1, Gcnt1, Gls, Gpr176, Gpr45, Guca1b, Hacd1, Hand1, HIST1H2BI, Hmox1, Homer2, Hpcal1,
Hpgds, Hsd17b14, Hspa14, Igf1, Il2rb, Impg2, Ints7, Ipo13, Jaml, Kcnk13, KIAA1715, Kit, Krt23, Krtcap2, Larp1, Lhfpl1, Lias, Lifr, Lins1, Lmx1b, Lrit2, Lrrc14, Lrrc8a, Map3k11, Mapre1,
Mbnl3, Mcrs1, Mdc1, Med23, Med31, Mep1a, Mmp11, Mgat2, Mrps12, Mrps23, MS4A6A, Msgn1, Msh4, Msln, Myo10, Nab2, Nagk, Ndufaf1, Negr1, Niban1, Nmb, Nphs2, Nr2f6, Nras, Nsmce1,
Ntsr1, Nuak1, Nudt16, Nuf2, Odf2l, Ormdl3, Osgin1, Otol1, P4ha2, Paics, Panx1, Pag1, Parp14, Pax4, Pcmtd1, Pcsk1, Pcsk9, Pctp, Pcyt1b, Pdcl, Pde11a, Pex5, Pfdn1, Pgd, Pigk,
PIH1D3, Pir, Pla2g2c, Plbd1, Plscr4, Rbp7, Ppp1r3g, Prkci, Psen1, Psen2, Ptch1, Ptgr2, Qrich1, Rab22a, Rab3b, Rassf7, Rc3h1, Rfc3, Riox2, Rnf115, Rnf139, Rnf222, Rpap1, Rpp21, Rtl5,
S100a10, S1pr4, Sbsn, Sdf2l1, Sema3a, Shh, Slamf7, Slc26a8, Slc33a1, Slc35f5, Slc38a7, Slc41a3, Slc5a1, Slc68a1, Smpd1, Snrnp25, Snrnp27, Spaca4, Spryd4, Srbd1, Ssh2, Ssr4, Stat5b, Stk10, Stn1,
Stx17, SULT1C3, Surf4, Sync, Sytl5, Tbl1x, Tcta, Tead4, Terf1, Tex22, Tex261, Timd4, Tipin, Tlr8, Tlx2, Tm6sf1, Tmem117, Tmem215, Tmem97, Tmlhe, Trappc2l, Trarg1, Trmt6, Tssk3, Ttl,
Tusc2, Tut1, Txn1, Uba7, Ube2a, Ubl5, Uso1, Usp16, Utrn, Vangl2, Vpreb3, Vps72, Xirp1, Yap1, Zbp1, Zbtb24, Zc3h12c, Zcchc4, Zdhhc13, Zdhhc2, Zfp346, Zfp42, ZNF208, ZNF764, Znrf2
